Gene set: mitochondrial inner membrane presequence translocase complex (GO:0005744)
Species: Caenorhabditis elegans
Database: WormEnrichr library Coexpression Predicted GO Cellular Component 2018
Set type: genes predicted for the term from their co-expression with genes already linked to it

Genes (192):
asg-1, atp-5, C07H6.2, C11D2.7, C14B9.10, C16A3.5, C24D10.6, C25G4.2, C32E8.9, C34C12.8, C35D10.17, C43E11.9, clk-1, coq-3, coq-5, cox-17, cox-6A, cox-7C, cri-3, cuc-1, cup-2, cyc-2.1, cyn-1, cyn-3, daf-31,
dap-3, djr-1.1, dnc-5, dnj-21, eif-6, emg-1, etfb-1, F08F8.7, F10E9.4, F25G6.8, F29A7.6, F37F2.2, F40A3.3, F45G2.8, F45G2.9, F45H10.2, F53A3.7, F53E10.6, F54A3.5, F56B3.11, F56C11.3, har-1, hpo-18, ife-1, kbp-4,
kdp-1, lpd-5, lpd-8, lsm-4, lsm-5, lsm-6, mai-2, mev-1, moag-4, moma-1, mpc-1, mpc-2, mrpl-10, mrpl-11, mrpl-13, mrpl-15, mrpl-16, mrpl-17, mrpl-19, mrpl-2, mrpl-21, mrpl-22, mrpl-23, mrpl-32, mrpl-34,
mrpl-37, mrpl-38, mrpl-41, mrpl-47, mrpl-49, mrpl-55, mrpl-58, mrps-11, mrps-12, mrps-14, mrps-16, mrps-17, mrps-18.C, mrps-18A, mrps-18B, mrps-2, mrps-21, mrps-22, mrps-23, mrps-24, mrps-25, mrps-26, mrps-28, mrps-5, mrps-6,
mrps-7, mtss-1, mxl-1, mxl-2, natb-1, ndab-1, ndab-2, ndua-12, ndua-2, ndua-5, ndua-7, ndua-8, ndub-2, ndub-3, ndub-8, nduf-5, nduf-6, nduf-7, ndus-8, nduv-2, nol-16, nuo-2, nuo-6, oxa-1, pbs-4,
phb-2, phip-1, prdx-6, psme-3, R05D3.6, R119.3, R151.10, rnf-5, romo-1, rpb-10, rpb-11, rpb-12, rpc-11, rpl-22, rpl-23, rpl-23A.1, rpl-26, rpl-27, rpl-28, rpl-29, rpl-32, rpl-34, rpl-36, rpl-36A, rpl-38,
rplp-1, rps-16, rps-19, rps-27, rps-29, rps-9, sdhd-1, set-29, snr-5, snr-6, sod-1, sod-2, sucl-2, T02H6.11, T09A5.5, T13F2.2, T27E9.2, tac-1, taco-1, taf-13, tass-1, tin-10, tin-44, tomm-20, trx-2,
tsfm-1, txdc-17, ubc-13, ubc-14, ucr-11, vps-2, W04C9.2, W04C9.4, Y22D7AL.10, Y39B6A.34, Y47D3A.21, Y47G6A.9, Y53F4B.14, Y54E5A.5, ZC262.5, ZK512.4, znf-593
